H3K79me2 GM12878 hg19
Homo sapiens, Enrichr library ENCODE Histone Modifications 2015

Set type: genes marked by a histone modification in a cell type, from ChIP-seq
Resource: http://genome.ucsc.edu/ENCODE/downloads.html

Genes (2000):
MIR545, ALKBH4, PDCD11, IFT52, LRRC8A, FRS3, MYO9A, PPP6R2, SARS2, PIBF1, DUSP18, ZNF619, SNORA81, ZNF71, TRIM6-TRIM34, PES1, BLOC1S5-TXNDC5, LINC00652, CASP6, ACYP2, NOL8, NMNAT1, TROAP, TCEAL1, YJU2,
KARS1, TUBB4B, TYW1, MROCKI, TMEM216, GNB1L, TESK1, SNORA71E, ZSCAN20, SNORA64, CKS1B, IBA57, LIPT1, TYMSOS, KRABD3, KIAA1586, SLC35D4, GSTM1, MIR589, MIB2, GHDC, TTC13, DBI, TULP3, RTL8A,
CFP, ZNF875, MRPS34, ATP5PD, RIPK3, CEP76, MIR148A, OLMALINC, ARL10, ZNG1E, CCDC74A, SMIM29, DAPK3, TIMM8B, MCOLN1, RHOT1, RGL2, MAPDA, LCMT1, DUS2, LOC100507589, NDUFS7, SGPL1, ZNF451, TMT1A,
SLC16A1, CEP131, THAP7, ZNF75D, ZXDA, CSTPP1, WASHC5, CFL1, SLC17A5, MRPL11, SH2D2A, SLC26A6, NQO1, DNAJC27-AS1, LOC728323, CLDN12, PRKRIP1, GYS1, C11orf65, KDM1B, BORCS7-ASMT, SLC25A16, DNAJC9-AS1, ZNF799, TIGD2,
SSR4, STX8, EMC10, DNAJC17, TOP1MT, PRKACB, TARBP2, TMEM169, MIR4762, CRELD2, ZNF569, CCDC110, MTX3, DNAJC18, C10orf95, TUFM, SRP14, SP110, ZNF559-ZNF177, CYB5D1, CASTOR1, CENPP, HCFC2, BANF1, PRSS21,
PLAGL1, ADIRF, ABHD15, BRWD1, PEX1, UBC, GBA1LP, NAA38, TRAPPC2L, VPS16, PGAP6, ANTKMT, LOC340037, RANBP2, DNAJC28, MRPS17, RAD51, SLC7A7, CD2BP2, CEP250, BDH2, LOC100505746, DMAC2, NLRP1, SDHD,
ATP6V1F, HDHD3, HDAC5, LOC100130705, LYSET, PTCD1, CD63, ABHD8, FBXO2, C11orf68, ZFP37, ARID5A, ZNG1B, H3C6, MIR3150A, LOC284215, FAM13A, UBE2C, GAA, CWC15, COQ8A, KCTD2, CAPRIN2, SPIN2B, DCBLD2,
LOC100506844, C19orf44, XAB2, XRCC1, HMG20B, INPP5K, ZNF696, SNORA24, ABHD14A-ACY1, PKMYT1, H4C5, NDUFA7, OXTR, PRELID3A, RNF103-CHMP3, PAM, OASL, CNPY4, CCDC163, LDHAL6B, BTD, ZNF585A, BCL2L2-PABPN1, ALKBH6, ALOX15P1,
QTRT1, BRD9, ZNF436-AS1, SLC38A10, UGDH, NT5DC3, MIR223, LHPP, MFF, FBXL19, DEPDC5, FAAP24, TRAPPC4, ZNF350, DPP3, LOC100505666, ARMH1, NPHP3, ING5, GK5, MSTO2P, COMMD3, BABAM1, MRM3, OAZ3,
ZNF625, EGFEM1P, MIR643, PSMC4, PTGR2, ZNF230, ROCK1P1, NPRL2, VPS51, URGCP, RWDD2A, MTMR8, LOC728723, RTL10, SNORD1A, DYRK1B, ALG12, LOC100132273, DNTTIP1, P4HTM, MIR1184-3, LOC100616530, LOC652276, TAF11, TTC38,
POR, KIF18A, AMZ2, SMPD1, TVP23B, BBS4, C16orf95, NAT9, FANCD2, H3C8, STX4, TRIM65, IFT140, PCNX2, RBM43, ARMCX4, GPD1L, CKAP2, NR2C1, AP4E1, GTF2F1, MIR374A, DENND2B, SNX16, AIDA,
ZNF211, ABITRAM, HNRNPA1L2, RPL39L, AUP1, ERAL1, METTL2A, B3GNT8, KRT10-AS1, MLH1, DPH1, ZFP3, ZSCAN26, SLC29A2, MON1B, BTBD9, APOOL, TAF6L, ABHD14A, BPNT1, TRAPPC13, SNORD50A, DYNLT3, ZNF425, CXorf38,
HSD17B10, ZNF254, ZNHIT3, ACVR2B, TMEM8B, PRMT9, PHOSPHO2-KLHL23, ISY1-RAB43, RGS6, PEX7, ZNF419, SNHG32, SPNS1, RETSAT, STK36, PXMP4, NPHP3-ACAD11, MSTO1, TUBG2, TERF2IP, ATXN7L3, FBXO10, UQCR10, SNORD18B, BEND3,
LARP6, RCC1L, NARF, ETAA1, LOC642852, UBA7, COMMD10, GPR137, GIT1, LOC100130890, FAM161A, FDXACB1, RBM48, GALE, SMCR8, ALG3, WWC3, ZNF408, INPP5B, PCYOX1, SNORD15B, HAAO, TPMT, ZNF845, MIR3648-1,
WASHC3, STX2, ST3GAL4, RNASEH2A, MAP7D1, MIR1184-2, FAAP100, DYNLT2B, BROX, RPA2, LIMD2, OGFOD3, ZC3H10, SNAPC4, ZDHHC4, UBFD1, SNTB1, CPSF4, LOC284801, MIR301B, SBDS, ZBED8L, ORC2, NDUFAF2, COPZ1,
FRMD8, SLC18B1, CLCN6, VPS45, MYCBP, POP4, LOC728613, RBAK-RBAKDN, SSNA1, BRAT1, SLC39A13, LOC654433, KDM8, CINP, ECI1, TMEM208, ARMC5, ALAD, PSMG1, ZNF345, ARB2A, HACD2, SDHAP3, SPOUT1, POLR3GL,
HIRIP3, ZFYVE9, MIR1184-1, PKN1, ZNF321P, MAN2B1, OSR2, RNU11, CALR3, COPG2, GMPPB, TAFAZZIN, ZDHHC16, GPR150, HLA-DRB6, KDM4D, KIAA1143, WDR45, MST1R, ADCK1, IFT70B, H2AJ, ZNF615, PRDX2, MIR564,
SERGEF, NDUFAF8, MRI1, NUP85, TNFAIP2, SNORD72, SURF1, BAP1, VMA12, CHTF18, POLRMT, INO80B-WBP1, ZNF18, LRWD1, CYTIP, LOC257396, PMS1, DENND6B, SANBR, KYAT1, DNAH3, ARSA, GGCX, SAP30, PRKAR1B,
TESK2, PABIR3, LRRC61, XYLB, CCDC171, LOC375190, ZNF777, ATP5ME, GORASP1, CCL22, ALDH1B1, LOC100499489, SNORA3B, LOC442421, GSTM4, TOR4A, EIF3G, PRKCI, ARHGAP1, ALDH2, NSMCE1, ABCA7, H4C11, ZNF649, TMCO4,
TUBA1B, LINC01816, IL10RB, SIKE1, MAF1, ZNF585B, ENTPD7, YIPF2, ZNF554, PCBD2, SSX2IP, TRIP6, RPUSD1, SDHAF4, KIAA0586, TUSC2, FAM86C1P, YIF1B, METTL2B, CDC25C, ERLN, WDR5B, MCM3AP, PARP6, NIPAL2,
PTER, LOC642361, SLC9C1, HOXB4, GCHFR, UGGT2, DNASE1L1, GFOD2, EXOSC1, CD99P1, SCRN2, KLHL27, PMM1, H2AC8, ZFP90, IFI27L2, TADA2A, ZNF33A, SNORD139, ZNF839, ACOX3, DEDD2, ZNF283, SLC38A9, WDR54,
POLR1H, SLC38A12, MIS18A, ZNF623, NDUFB7, POLE, GALNT1, TIRAP, PPM1F, TTC5, ZNF785, PDHB, B4GALT2, DNAL4, CHKB-CPT1B, TRAPPC11, PCSK7, CHMP4A, RASSF7, SLC46A1, INE1, SNORD24, ZNF324B, SCYL1, LOC100130451,
LOC144438, DCAF12, PIGK, DBF4B, ECHS1, LOC220729, TBL3, DHFR, XRCC4, ZSCAN22, DPY19L3, SEPTIN7P2, MTX1, HECTD2, LOC100132352, B3GALNT2, RHPN1, FLYWCH2, LOC100306951, GCDH, TSPAN31, FAM229B, SLC52A2, SH3BP1, QDPR,
TTC22, GSTCD, PSMC5, SLC71A3P, SHPK, SUGP2, CUL9, WASHC2EP, VPS25, MOSPD1, NDUFA2, ARMC9, FAM86DP, VAMP5, SLC68A1, RAB20, ZNF671, IL12RB1, R3HCC1, TMEM106A, PWP1, UNC50, RPS2P32, FAM86EP, SYNJ1,
ZNF519, VIPAS39, TMEM42, ZNF614, TEFM, SNORD50B, SLC37A3, ZNF561, YIPF1, ZNG1C, LOC100130950, IFT57, NPC2, ST13, ADAM15, LOC284385, SAMTOR, MTFR1, GNS, COMMD9, COPS6, ZNF461, ZNF407, PTAR1, MIR1322,
ZNF680, DPH6, PAXBP1-AS1, DCTN3, PCGF2, LOC100505681, SLC36A1, NDUFA3, TCTN1, ARL6, MRTFB, UBLCP1, OCEL1, LOC219347, LOC100130581, CST3, GPALPP1, MAPK7, VAMP4, ZNF28, FOXD2, LYRM9, HAUS5, MXD1, ZNF74,
ZNF35, SAT2, ARGFXP2, ST6GALNAC6, GLMN, ERCC1, ZNF234, GALNT6, ACTR6, STARD5, IK, CYB561D2, LOC728558, TANGO6, MIR548J, LOC645513, PPM1M, ANKRD26, MMAA, GBP4, DBT, SNORD21, RIC8A, NT5C3B, CNTROB,
COG6, CEP43, SCAND3, ATP6V1E1, MEF2B, LOC100287042, CCDC137, IFT27, PER1, F2RL3, SMC6, SLC38A7, GLI4, NADK2, TRAPPC12, WDR70, PARP2, STRADA, ZBED3, WDR83, BORCS7, BTN2A3P, LOC100131733, ZNF506, C19orf25,
MBLAC1, MRPL21, DYNC2LI1, KCNA2, MIR1248, ENPP4, HSBP1L1, ABCC3, ZC3HC1, NUDT15, DELE1, ELAC1, NAPRT, BPHL, CCDC159, ZNF496, SZT2, SNF8, C17orf75, COMMD4, AFMID, FAM161B, ZBTB47, SECISBP2, XPC,
FCHSD1, PARP9, LOC100506321, ATF6B, TRMT10A, PIK3IP1, LOC100134868, SHC1, ACAD8, COIL, CCDC22, LOC100294362, PIGH, C2orf76, DDX12P, LOC100286793, H2AC13, ERMAP, SOWAHD, GARIN5A, ZNF517, SFXN4, RPS28, KLC4, SNORA61,
TUBE1, LCMT2, ZNF333, MIR1539, RNASE6, FAM81A, TMEM205, RETREG2, PPIL3, LOC100131089, LOC90834, LAMTOR2, CAMTA2, PITHD1, TMEM91, ZNF668, SETD6, SNX20, MIR4666A, LINC00115, SPG11, KANK2, ASNS, DLAT, C1orf122,
NAT14, JMJD7-PLA2G4B, SNORD66, MKS1, ZNF525, CMPK2, DPAGT1, PEX10, ENTPD3-AS1, HS1BP3, UTP25, CNOT12, TRIM16, ANK2, HELQ, RFK, GIN1, SLC2A13, RNF170, ZNF426, STOM, PDAP1, DYNLT2, TXNDC17, MPI,
ATG4A, POLR2I, ERCC8, ICOSLG, GEN1, PSMC3IP, DNAJC19, ODF2L, UBQLN4, RING1, LIMK1, NEMP1, LIMA1, CCP110, ESCO2, LOC100507346, CCDC43, C16orf54, CHFR, KCTD13, COMMD3-BMI1, LINC00685, TOP3A, KCTD21, LOC100130298,
MIR620, SRM, ENTR1, LGALS8-AS1, DSN1, KAT2A, UQCC1, ANKRD30BL, SLC25A30, SEMA4B, TRIB3, HNRNPUL1, MVB12A, ZCCHC18, SAXO6, DPRXP4, USP40, SPC25, MAN2B2, ATG2A, PPIL2, LOC100506469, MIR3176, ZBTB37, ZNF717,
CNR1, BAD, TRAF4, ALDH3A2, MPND, KIR3DX1, DROSHA, PMS2P5, VWCE, ZNF701, TIMP1, TRAPPC2B, ALG6, HECTD3, HLA-H, POC1B, RNLS, MRPS23, TPR, BNIP1, ZNF91, GHRL, THEM6, SNORA17A, ZNF446,
KCNA1, TMEM161A, ZNF527, NCSTN, PSMD10, FLJ30679, COX10, BCL2L12, DAP3, IMMP2L, CCNE1, SELENOW, EIF6, ATG10, SMG9, LRRC49, CTNS, ZNF493, LOC100133091, TMEM101, SNORA6, GANAB, GCSH, EFR3B, PPOX,
RRN3P2, MRTO4, MAN2C1, ZNF646, ASTE1, PRPF31, TEN1, TIMELESS, STRIP2, FBXL9P, TBC1D32, DIS3, DMAP1, RBM42, TRIM5, ETFB, TIMM17B, AP5B1, SPATC1L, FAM50B, SLC25A14, ERGIC3, CDCA2, GALC, S100PBP,
POP7, FAM193A, NUP188, SLC25A5-AS1, WSB2, MIR548K, DIS3L, LYSMD4, TEX261, PLEKHM3, CIT, SOCS7, ARMCX6, TMEM138, PIGQ, FTH1, LGALS14, R3HDM4, B3GNT1, LOC100288181, ZNF850, SLC25A15, CCDC146, AUNIP, LRRK2,
LYRM2, POLE4, INTS15, RTL8C, ERBB2, WASHC2C, TCN2, YJU2B, SPATA20, XIAP, TMEM53, ABHD6, ISCA2, IDS, CHRAC1, SMIM26, ASAH2B, CEP135, SNUPN, LYSMD1, MIR146B, MIR3136, CARMIL2, BRF2, CENPI,
RAB3D, AAMP, EFCAB13, GLMP, DCAF13, DDX51, ZNF778, NOP53, APOBEC4, NUFIP1, PNKD, IQCE, SETD1A, DPY19L4, ZNF621, BTF3L4, EMSY, ZDHHC12, MRPS10, HEATR5A, CCDC124, ZNF235, CCR1, MS4A7, SNORD18C,
ATP6AP1, FCSK, TMEM35B, AHSA1, KLF2, SLC26A2, BCL2L10, GSDMD, COQ6, GPHRB, TBCE, NUDT16, ZNF709, NIF3L1, ALDOA, ACACA, ZNF738, PDHX, TMEM250, SPA17, SORD, LOC100506963, MIR210, DHX38, PPIEL,
KIZ, BBS1, CCDC7, ECE2, AMN1, ZNF433, DOCK9, MUL1, STRA13, AKIP1, MIR4633, SMIM8, MORC2-AS1, DPP7, APOBEC3B, CSTB, APOL1, DOCK8-AS1, ZNF532, IFT20, GET1, COQ3, MON1A, ACP2, MIR4651,
RPAP1, BET1L, RAB24, MIR1238, ATP23, MBD1, XKR8, TSGA10, ZNF487, COQ5, NUDT13, GSEC, RAB11B, BOLA1, QNG1, PLCB3, TMEM14A, RPS6KA2, SNX30, TRMT2B, TECPR2, RSPH3, RMND5A, RASAL3, SNORD65,
MPV17, RNF135, NDUFV3, MNAT1, HIGD2B, DNAL1, SLC46A3, PCBP4, IRAK1BP1, TM9SF1, ENGASE, SUMF1, NR1H3, CIDECP1, LRRC34, ZNF222, ASPSCR1, SESN1, CYB5R2, RPSA2, DMC1, NIPSNAP3B, HENMT1, TRMT112, ZNF398,
ARPC5, DEMA1, RNF25, H2BC13, CKLF-CMTM1, ALG10B, ZNF584, LOC96610, SLC9B1, MRPL9, YIPF3, TRIAP1, DNASE2, FBXO25, TUBGCP4, SWSAP1, TMEM107, MRPL41, PITPNM1, CHCHD5, SH3BGR, JUNB, KLHL22, CCDC112, C2orf68,
FLVCR2, ZNF692, RCBTB1, ZSCAN32, GEMIN6, NUCB2, FOXRED2, TRPV3, MIF4GD, GNA15, GPC5, ANKRD34A, NOC4L, EPM2AIP1, RRN3P3, PATL2, GDI1, PLCB2, ZNF510, TMEM25, DNAJC9, KCNMB1, ZNF763, PPARA, H3C10,
AGRN, TOB2P1, CHKB, TMCO6, BBS2, SLC10A3, MOB1A, ARL13B, FTL, DSCR9, TIMM9, FAM185A, ZNF440, NAXE, FBXL18, FAM43A, IRGQ, HUS1B, ZNF783, HSD17B7, ENTPD5, WDR73, ZNF274, LOC100131434, NBR2,
AKT1S1, UNC45A, FDX2, LOC150381, CYP2U1, BCL2L2, FAHD2A, DYNC2I1, SRRD, LOC100132707, ENPP7, SNORD53, LOC100133445, PEMT, MINDY1, ITPKC, ZNF485, INO80B, IMPA1, GON7, TUBB2A, WBP2NL, SLC31A1, THAP7-AS1, ECT2,
PPP1R3E, THG1L, PPP2R5B, MIR4469, CTTN, LACTB, SDHC, SNORD19, NTHL1, YEATS4, GPHRA, BUD31, KNOP1, PAQR3, LDAH, NOL3, APH1B, GSS, DHX58, MIR3944, PCED1A, INAVA, MYG1, CLDND2, MCAT,
TAGAP, CKLF, ARV1, BBS5, C18orf54, GALNT4, LAGE3, DPY30, PCGF1, ZNF428, PPP1R27, RPPH1, ZNF579, NIP7, PHPT1, NBR1, C18ORF21, JMJD7, PAFAH2, TCEAL3, LOC283922, LOC152225, BTBD6, GGNBP2, SLC4A1AP,
WDR7, PODNL1, ELL3, CYB5R1, ZNF20, AIG1, LOC100272228, MAP3K12, ITFG2, CHEK2, ZNRF2P1, ZSCAN21, CD72, MIR148B, HLA-DRB5, CNTRL, TECPR1, STK11IP, ROGDI, TPGS1, PMS2P1, SMARCD1, IL23A, PEX16, ZCCHC17,
BCL2L13, BBOF1, ATAD3A, LINC00324, GPN3, LOC728190, CTH, ABHD11, RBMX2, CDHR2, RAVER1, MAP3K13, MT2A, ANKRD36BP1, BRWD1-AS1, DESI1, EMID1, SGSH, IFT43, ZKSCAN4, POP5, POLR2H, ZNF219, LOC389906, ZNF417,
KDELR1, PIGZ, TBCB, NIPAL1, ZNF17, MIR663B, ISY1, UBN1, PDIK1L, LOC100287765, MIR130B, SRCAP, PLCXD1, CLYBL, ZNF280B, HSCB, FBXO48, LOC100128640, TMEM147, ZFAND4, COA5, RBM8A, LOC100507462, QARS, HPS4,
SNORD82, OSM, TMEM120B, PKIG, PUS10, ZNF271P, TRMT10B, ANKRD37, BBS7, POLR1C, HCST, WDR3, GLOD4, MIR3654, KHDC1, ZNF432, HAUS1, DRC9, ZMAT5, APEH, TSLIG3C, MOAP1, INSYN2B, ZNF57, LSM3,
FOXRED1, MIR4657, TEPSIN, VPS11, GDAP1, TMEM143, LOC401431, MRPL2, TUBGCP6, CC2D1A, HSPBP1, MRPS12, MED8, THAP1, POM121C, GPAM, USE1, SNORD87, DYNC2I2, TAF13, ST20-AS1, RHOB, ELP1, MRNIP, IFT46,
WBP1, LOC647979, GSTT1, ISOC1, NOP9, TMEM128, GALNS, ST20, LOC439994, LANCL2, SIGMAR1, SLC16A13, MAGEH1, LOC92249, TRIP10, ENDOV, ZBTB3, TTC21A, GNAS-AS1, SSTR2, UNC13D, KCTD11, SNORA44, EEF2KMT, CCDC97,
CTSD, GNG10, SNORD110, SNORD74, EOLA2, NLRX1, TOP6BL, EIF3L, PECR, INPPL1, RNF32, SAP130, MPZL3, MDP1, MPP1, SLC25A5, SPAG16, ANKRD52, ZNF530, TRIP4, CENATAC, DTX3L, HAX1, ZNF106, ZSCAN29,
MLL4, NUBPL, MLYCD, KPTN, IFT88, LRFN4, RBAK, GSAP, MAP3K11, MAPK3, IP6K1, MIR3656, ZNF155, MTHFR, HMOX1, COG7, THOC3, TMEM120A, GTF3C6, ERCC2, MIR320C1, LOC728739, LOC100129716, KIF15, FAM222B,
UBXN8, TMX4, GUSBP4, OSCP1, GAPDH, DTYMK, FRMD6-AS1, BMI1, ZNF33B, CRYM, BRAP, ZNF786, EEF1AKMT2, ZNF653, DDR2, LOC100507564, PPP4R1L, EOGT, ZNF14, SETMAR, ZNF287, USP42, YRDC, MTRNR2L3, DAGLB,
SRPRA, ANAPC2, OXLD1, THAP10, SDR39U1, KRABD4, ZNF880, INTS4, PHOSPHO2, OSTM1, DHRS7B, LOC100507501, SLC39A3, USB1, DDX28, THOC5, TIMM23, LMNTD2, EFHC1, SLC12A9, CASD1, ATRIP, ACAP3, LACC1, EDEM2,
LOC643837, CEP89, PTPDC1, APIP, H2BC8, MMAB, DNAJC16, PEX12, SPAG7, NDUFAF1, MYO3B, HOOK1, MYH7B, CCDC88B, ORMDL1, RPL19, VPS33A, SNORA7B, CHD3, COA3, PYCR1, LOC401397, TSPAN12, ANKH, OSGEPL1,
WDR13, EXO5, NANP, MAP3K10, ZNF181, TTC27, COG8, PSMG3-AS1, LOC285740, LOC389765, NFIC, ATAD2B, SMARCAL1, POLR2J3, NKIRAS1, STAG3L2, DLG4, ZNF747, RAMAC, EXOC7, ST20-MTHFS, UTP15, PRELID1, C19orf47, PQBP1,
SEPSECS, CCDC34, METAP1D, KIAA0753, OR2T2, PPP1R3D, ZCCHC10, LINC00426, IRAK2, TAF9, PSMG3, NSMCE2, PABPC1L, ZNF813, H3C11, RFXANK, TTC33, TACO1, LOC729156, C2CD2, LINC00273, LOC100134368, MIR4288, KLHDC9, TRMT44,
SEPHS2, NFKBID, MIR3945, C5orf22, TRIM21, STK33, WRAP53, INO80E, RIC3, RANGRF, ILDR2, XAF1, FHIP2B, MRPS7, LOC100289341, RNF32-DT, MYO19, ITM2B, C1orf56, PGAP3, ZNF337, SNORD32A, HCFC1R1, C1orf220, DDX54,
CDKL3, RTP4, IKBKG, TFPT, CYB561D1, POGK, MOCS2, ANKRD13D, MPHOSPH6, RNF216P1, ELP2, NEURL2, INTS12, EMC1, COMMD7, ZNF764, RNF181, MEAK7, MAGOH, ZNF529, FAM3A, ZNF625-ZNF20, TBC1D7, DNAJC27, BCL2L14,
LOC286367, HTATIP2, SDCBP2, VPS35L, XPNPEP3, LOC641298, ARMCX5-GPRASP2, MIR3687, TAF6, POC1B-GALNT4, ICAM3, SHARPIN, MIR4513, ABCB8, ACOX1, NAGPA, FKTN, LANCL1, CCDC138, GDAP2, PRAF2, METTL15, ARL2-SNX15, PIK3C2A, GATC,
ZNF790, MTIF2, EMC6, IDH3B, ALG5, NPHP3-AS1, LGMN, THADA, LRRC56, SLC35E4, MAP4K1, EME2, PPP2R5D, SETD3, ABHD14B, LRRTM2, ANKRA2, CCNE2, TPST2, ATG4B, GAS5, PICK1, WFDC3, LOC100630923, LMLN,
MSH3, MUTYH, LOC100130987, ARL2, SLC26A11, SCP2, ACOT8, CDPF1, CIBAR1, NBPF15, EOLA1, SH2B1, CEND1, IQCK, MIR3609, LOC284276, IFIH1, IFT22, NME4, SENP7, MTHFSD, ODF2, TEN1-CDK3, DRC8, FERMT3,
H4C2, ZNF225, KAT8, FAM220A, COG1, YY1AP1, HARS1, SERINC5, TUT1, ZNF2, LOC100288432, SESN2, WBP2, GTSF1, DNAJC2, NIPSNAP2, GIMAP8, ZNF630, UBL5, BST2, TMEM50B, SWI5, LOC100507466, UROD, DDN,
GBA1, FBXL6, NT5C, MRPS18C, CCDC122, RIPK2, SLC43A1, PIGT, ZSWIM3, ULK3, STARD10, ICA1L, SUPT7L, CHCHD6, ESS2, HSPA1L, TIMM29, CPLANE1, TCEAL4, MCRIP1, ARMC6, TMEM256-PLSCR3, ZNF836, PRPF6, ZFYVE19,
USF2, HAGHL, PLBD2, ZNF724, IGHMBP2, AGBL2, FFAR2, ZFP69B, SERF2, SNORD46, POM121, BLOC1S5, DDAH2, UPF3A, ACTR3C, HTRA2, MITD1, LEKR1, IFT172, ZNF132, RPAP2, ABCA12, KLHL17, ZNF772, SNORD45B,
CFDP1, LOC100507173, TNFAIP1, TRIM23, DOLK, FLJ21408, CZIB, ZNF70, USP5, ZSCAN30, RRP7BP, ARMCX5, IDH3G, C16orf86, AMER1, ZNF32, CCDC15, ACADVL, CCNI2, MVK, MTRES1, ZNF382, MIR326, SNHG8, DHRS12,
TRAPPC1, MIEN1, MIR3150B, NEURL4, BRCA2, TAF12, LOC100270746, WDR81, BRCA1, UBE2T, SNORD100, LOC339803, CASC3, ZFAND2B, NIT2, MRPL30, CENPH, SNORD35B, TBC1D24, PILRB, PBX4, ODAD4, PTPRCAP, RBIS, CFAP36,
BCKDHB, METTL17, ERCC6L, LOC100144603, SDHAP1, RINL, MGMT, PDCD1, SNORD48, CFAP418, SDHAP2, MRPL12, THAP5, LOC441242, MIR22HG, SLC25A39, MIR1200, LOC150197, THOC6, SLFN12L, PUS7L, MRPS11, EID2B, CFAP68, CYB561A3,
DTD2, ELOB, DERA, NDUFA6, MAN2A2, ENOX2, USP35, TTLL1, CUEDC2, LOC100507567, PARP16, THAP4, RPL15, YARS1, POLDIP2, MRPL45P2, HEMK1, SRRM5, ATP5MK, CEP162, FTSJ3, PORCN, TEKT4P2, GABPB2, PEX39,
GABPA, ZNF576, SLC33A2, SURF2, ZNF707, ENKD1, ZFHX2, KMT5C, CPT1A, RNF138P1, THYN1, TLE5, RSL1D1, AGER, TXNDC12, GRWD1, COPS7B, CYP4V2, D2HGDH, STAP1, RECK, DHRS4, CFAP210, TFIP11, FAM216A,
LOC100293516, VNN2, ERMARD, TPK1, UBE2D4, TOMM22, PLD3, LIAT1, CLCN2, DRAP1, TSC2, MIR9-1, EPG5, LOC100505648, ZNF613, DNAJB9, TPD52L2, ABRAXAS1, PRR34, OSBPL7, ACADS, METTL25, LOC100289561, TBXT, H1-3,
UBR7, HARS2, WASHC2A, TNFSF13, ECHDC3, CPLANE2, LOC100288069, NUBP1, TYW1B, SUMF2, ZNF624, HEXD, PXMP2, C8orf82, GABARAP, ZNF573, RPL28, DUSP2, SNORD1B, TRIP13, SLC25A53, MMACHC, ELMOD3, ZFP69, PGLS,
MRPS15, GPR19, MIR1908, MALAT1, POFUT2, LINC00471, FHIT, CTSA, PBDC1, WDR18, NEU1, ZNF354B, NEK11, MIR3146, ZNF547, SNORA50C, MED24, SUB1, FAM90A1, PAN2, PCYOX1L, TMEM256, IFT81, ECHDC2, PMPCA,
ACTR5, GARS1, SUOX, MRPL46, GRN, SCNM1, SLC2A11, FKBP14, MED11, EFNA4, PCGF6, LOC339874, MED1, POLD4, UNKL, DXO, COPA, EMD, PATJ, MIER3, ZSCAN2, ZNF431, ERMN, LZTR1, ARL2BP
